Transcription factor: YL-1
Species: Drosophila melanogaster
Database: TFLink, small- and large-scale evidence

Targets (5):
- Alg3 (ALG3, alpha-1,3- mannosyltransferase)
- Boot (Bootlegger)
- CG31999 (uncharacterized protein)
- l(2)not2
- RpL27 (Ribosomal protein L27)
